Gene list: Human gammaherpesvirus 8 K2 (gene: K2)
Species: Homo sapiens
Database: Enrichr library Virus-Host PPI P-HIPSTer 2020
Set type: human proteins that interact, or are predicted to interact, with a virus or viral protein
Resource: http://phipster.org/

Genes (39):
BAG3, TRB, YWHAH, GRB2, CNTF, VARS1, HSPA8, CTNNB1, STAT1, FN1, FNDC7, HSPA5, YWHAE, YWHAQ, YWHAG, VCAM1, SFN, CUL3, STAT3, MSN, PKN3, SRC, SPTAN1, IL6ST, PODN,
YWHAB, IL7R, ESR1, CHADL, CSF3R, EP300, GHR, HSPA4, YWHAZ, APP, VSTM2B, IL31RA, NLRP8, CRLF1
